# Malignant neoplasm of prostate

Organism: Homo sapiens
Source: DisGeNET, all sources
Class: Neoplastic Process

Score 0.3 or more (622):
AR, PTEN, BRCA2, CHEK2, APC, CDH1, MSMB, SPOP, MXI1, CCND1, CTNNB1, FGFR4, KRAS, TGFBR2, HOXB13, NKX3-1, SRD5A1, KLK3, BRCA1, KLF6, EPHB2, NBN, PIK3CA, RNASEL, HNF1B,
TP53, PCAT1, ZFHX3, SLC22A3, CTBP2, RFX6, LDAH, LMTK2, FOXP4, PALB2, EHBP1, FGF10, POLK, NAT2, PARP1, AHR, AKT1, APEX1, ATM, BCL2, BGLAP, CALCA, CALR, CASP9, CAV1,
CCND2, CDKN1A, CDKN1B, CENPF, CHD1, CLU, COMT, CREBBP, CYP1A1, CYP1B1, CYP3A4, CYP17A1, CYP19A1, ACE, NQO1, DNMT1, DNMT3B, EGF, EGFR, EGR1, ERBB2, ERCC2, ERG, ESR1, ESR2,
ETV1, ETV4, EZH2, FGF2, FOXO1, FOLH1, GJA1, NR3C1, GRPR, GSK3B, GSTM1, GSTP1, GSTT1, HIF1A, HMOX1, FOXA1, HPN, HSD3B1, IGF1, IGFBP3, IL6, CXCL8, IL10, KLK2, LEP,
EPCAM, MDM2, MET, MLH1, MME, MMP9, MSR1, MTHFR, MYC, NFE2L2, NOS3, OGG1, SERPINE1, PAWR, PIK3CB, PIK3CD, PLAU, MAPK3, PTGS2, PTHLH, CXCL12, SHBG, SLC5A5, SOD2, SOX2,
SPINK1, SRD5A2, ST14, STAT3, AURKA, TERT, TGFB1, TLR4, TMPRSS2, TPD52, UGT2B15, UGT2B17, VDR, VEGFA, VIM, VIP, XRCC1, PSCA, NCOA3, MAD1L1, AKR1C3, TNFSF10, MBD2, ZBED1, GDF15,
NDRG1, VAV3, AGR2, IL24, SIRT1, BRD4, AMACR, SETD2, CCHCR1, RNF43, ELAC2, DAB2IP, GSTK1, MIR21, ANXA1, AZGP1, CTSB, CYP3A5, ETV5, ICAM1, IL18, JAK2, NCOA1, CAMKK2, TMEFF2,
EAF2, HOXD3, SERPINF1, PML, SELENOP, TGFA, NRP1, NCOA2, JAZF1, SCHLAP1, BAX, BMP7, HSD17B3, IDH1, IGFBP7, IL2, KMT2A, MPO, PRKDC, ADAM9, SLC39A1, TRPM4, DCAF6, CYP3A43, IL27,
NAT1, BRAF, ERBB3, GPX3, HSD3B2, STMN1, PON1, PPARA, TOP2A, UXT, PAK6, HMGN5, NEAT1, ADRB2, ALOX5, ATF3, DDR1, IRS1, NGFR, PIK3R1, SULT1E1, SULT2A1, TPT1, EIF3H, TNFRSF10A,
GREB1, TLR6, KLK5, TET2, CD276, SERPINA3, AOX1, RUNX1, CTSD, CYP2E1, DEFB1, LPAR1, EPHX1, FHIT, GHR, LPL, MMP13, MRE11, MSH3, MT2A, NUCB2, PIK3R2, PRKCZ, RB1, RRAS,
CX3CL1, SMARCA1, SPOCK1, SSX2, SULT1A1, PRDX2, EZR, XPO1, USP7, MED12, ABCC4, TXNRD2, EHF, GNMT, ZBTB7A, ADI1, STEAP4, MIR106A, ABO, ANXA3, BIRC5, FASLG, B2M, CLDN3, CLDN7,
DAG1, GADD45A, FOXC1, GSTA1, GSTM3, IGF2R, IL16, LIFR, MAP3K1, MIF, PDHA1, PLAUR, PODXL, VPS52, SLC7A1, MAP3K7, VCP, KMT2D, H4C8, ONECUT2, HDAC6, CDK2AP2, BAZ2A, LZTS1, CDK12,
IL17RC, ARG2, ATR, BAD, BNIP3, CAPNS1, CCNH, CSRP1, EMP1, ACSL4, FBLN1, GCNT1, GGT1, PDIA3, HMGB2, HPGD, HSD17B1, HSPA1A, IL1RN, ITPR1, JAK1, LAMC1, LDHB, LRP2, MBD1,
MUC4, PCDH8, PDE4D, PENK, PMS1, PPP2R2A, PVR, RAD23B, RAG1, RLN2, TERC, TIMP4, KDM6A, ZIC2, ZBTB16, PPFIBP2, EIF3A, ALDH1A2, CYP7B1, LITAF, BCAR1, NCOR1, SETDB1, MYBBP1A, WASF3,
STARD3, IL17RD, PARD3, TBL1XR1, TXNDC5, CREB3L4, KLKP1, ABR, ALAD, ANXA4, BMPR1B, CBR1, CD9, CDC27, CDH13, SLC31A1, CRYAB, CST6, CYP2C19, ETV3, EWSR1, GALNT3, HNRNPH1, HRAS, ID3,
IGFBP6, ITGB3, M6PR, MTAP, PAX6, PPL, PPP3CA, EIF2AK2, PRSS8, PTPRC, PTPRK, NECTIN2, ARID4A, ROBO1, RPL10, RPS19, RXRA, SULT2B1, TAP1, TMF1, TRAF1, WNT10B, ARHGEF5, BAP1, USO1,
MBTPS1, HERPUD1, SPON2, PGRMC1, ADAM28, RALBP1, CBX1, AKAP13, SPEN, SF3B1, SSBP2, SENP6, PHGDH, EFEMP2, IRAK4, DCXR, LRP1B, CASZ1, NOL8, ATAD3A, ALOXE3, ABCG5, EPS8L3, MACIR, ACHE,
ACP3, ALOX12B, ATP7B, ZFP36L2, CAV2, CDH12, CHD3, TPP1, CNN3, COL5A1, COL15A1, CST1, CYP2A6, CYP2C18, CYP11B2, DNASE1L2, EHHADH, EMP3, ERF, FGFR2, GNG5, GOLGA4, GRB7, HBG1, HBG2,
FOXA3, HOXB9, HSP90AB1, IL6ST, INS, JUP, LAMB2, MC2R, MMP7, MYCL, NAGLU, NFIC, CNOT3, NPPA, NPR3, P4HB, SLC26A4, PDZK1, PGAM2, SERPINB10, PITX3, PRRX1, PRKACB, DNAJC3, PRNP,
RNASE4, ROBO2, RPL11, RPL12, RPN2, ACSM3, ITSN1, SLC4A2, SLC12A2, SSR2, SURF4, TBXAS1, TBX3, TCN2, TCP1, THBS1, TLR5, TMOD1, TMSB4X, TPBG, TPD52L1, HSP90B1, TST, TYMS, U2AF1,
UCP3, UCK2, UMPS, ZFAND5, BRPF1, KAT6A, AAAS, ARID1A, H2BC8, CUL3, NDST2, BCAS1, DEGS1, TP63, B4GALT4, MATN4, CREG1, CPNE3, CLDN9, ZMYM3, GRHPR, GSTO1, EI24, KEAP1, REC8,
TOM1L1, PDZK1IP1, PATJ, OLFM1, FBLN5, IVNS1ABP, CELF2, STARD10, KDELR1, SERINC3, ERP29, SPINK5, ADAMTS8, PKP3, DHX30, ZNF292, ERP44, FAF2, ARL6IP1, JMJD6, PDS5A, RPRD2, MGA, JADE2, AHCYL2,
SDF2L1, CIZ1, CLIC4, ZBTB20, LCE2B, PLEK2, TJP3, TNFRSF21, DHDH, KLF15, THYN1, PSMC3IP, NOX3, COL5A3, ITSN2, CRYL1, RLIM, PIGP, WAC, PTRH2, RASD1, RAB4B, WNT4, HAO1, DNAJC10,
PDP1, SAMD9, RNF31, APPL2, RFK, TBC1D2, STAB2, NAGK, CHD7, RNF130, SELENOS, ASH1L, DIABLO, TCEAL7, SMARCAD1, NIPAL3, USP28, KMT2C, ENPP5, SIL1, NDST4, MYH14, GSTCD, CLPTM1L, PCDH11Y,
GUCD1, CHD6, ACRBP, ZNF160, INTS4, FBXO44, CHST14, TIRAP, ANTXR2, PAQR4, SPATA18, NCOA7, ASZ1, TAF1L, SESN3, PYHIN1, IGSF5, ARID2, UNC13D, TTC9C, RGMB, SP5

Score 0.1 to 0.3 (325):
PDGFRB, STX4, RAD51, KLK15, MDM4, PRNCR1, STAT6, SRA1, GLB1, POU5F1B, SPINT2, RGS17, PLCL1, PDLIM5, BRIP1, F13A1, MUTYH, NAB2, RAD51B, RAD50, ZNF652, MLPH, PCAT19, ABCC6, BMPR1A,
LSAMP, TNRC6B, GREM1, CTNNBL1, THADA, ZGPAT, CCAT2, ACTB, ADRA1A, ADRA2B, AFM, AKT2, ALOX15, ANXA2, XIAP, APRT, SHROOM2, STS, BARD1, BMI1, BRS3, BSG, KLF5, CALCR, CASP3,
CASP8, CASR, CAT, RUNX2, CD44, CDKN2A, CHGA, COL11A2, CRK, CRP, MAPK14, CSF2, CTAG1B, CYP24A1, CYP27B1, DHCR24, DPT, E2F1, EDN1, EDNRA, EIF4E, ELAVL2, EN2, ETS1, PTK2B,
FASN, FGF8, FGFR1, FOXM1, FOXO3, FN1, FOS, FOSB, MTOR, GABPA, GATA2, GATA3, GHRH, GLI1, GNRH1, GPR42, GPX1, GRM7, GRP, GSTM2, MSH6, HARS1, HDAC1, HGF, HMGB1,
HSPA4, HSPA5, HSPB1, HSPB2, HSP90AA1, IFI27, IFNG, IGF1R, IGF2, IK, IL1B, IL4, JUN, JUNB, CD82, KCNN3, KDR, LGALS3, LMNA, SMAD4, MAOA, MCAM, MCL1, MFAP1, MGMT,
MMP2, MMP3, MMP14, MRC1, MSH2, MST1, MT-CO2, MUC1, MYCN, NFKB1, NOTCH1, YBX1, NTS, TNFRSF11B, PEBP1, PCSK6, PRKN, PCNA, ABCB1, PIM1, PIK3CG, PITX2, PLAG1, PLK1, POU5F1,
PPARG, PTPA, PRKAA1, PRKD1, MAPK1, MAPK8, PRL, PROS1, PSMD9, PTK2, PVT1, PXN, RAC1, RAD51C, RAD51D, RAF1, RARB, OPN1LW, RELA, S100A9, CCL2, SKP2, SLC2A1, SLC6A8, SNAI2,
SOX4, SOX9, SPARC, SPP1, SRC, SREBF1, SRF, SST, SSTR4, STAT5A, STAT5B, SYT1, ZEB1, TFF3, TIMP1, TNF, TWIST1, VEGFC, WNT5A, PCAP, CXCR4, AIMP2, NCOA4, CBX4, TNFSF11,
VAMP8, TNFRSF25, PROM1, NR1I2, HSPB3, F2RL3, SOCS3, MTA1, LPAR2, KLF4, LONP1, ADIPOQ, GRAP2, MAGED1, NPEPPS, HPCX, CELSR1, KLK4, HDAC9, FARP2, CRISP3, YAP1, CIB1, ZNRD2, AHSA1,
KHDRBS1, CXCR6, DCTN6, FERMT2, GLIPR1, RASSF1, TRAM1, SPDEF, ARIH1, PART1, RNF19A, POLDIP2, STEAP1, DKK3, HPGDS, FLVCR1, PYCARD, CD274, GRHL1, SENP1, RMC1, PSAT1, PCA3, FOXP3, TMED7,
SIDT1, VPS53, TRPV6, PAG1, PCDHGA2, PCDHGA1, PCDHA7, PCDHA6, PCDHA5, PCDHA4, PCDHA3, PCDHA2, PCDHA1, SLC12A9, ACKR3, PCBP4, CRACD, EEFSEC, PCGEM1, CSMD1, EBF2, GORASP1, WNK1, BOLL, CYREN,
GGCT, TRPM8, FSD1, MUL1, OR51E2, TRIM8, FSD1L, ARMC2, SLC45A3, ANKRD44, DNER, SACK1F, SLCO6A1, CBLL2, CFAP161, GPRC6A, CTAG1A, ZBTB38, PWAR4, TICAM2, MALAT1, MIR141, MIR143, MIR145, MIR146A,
MIR17, MIR182, MIR183, MIR195, MIR200C, MIR203A, MIR204, MIR205, MIR221, MIR224, MIR30D, MIR34A, MIR375, POU5F1P3, POU5F1P4, CASC8, CCR2, CD24, TMED7-TICAM2, ANKRD44-IT1, LINC01496, CASC19, MTCO2P12, H3P23, H3P10

Score below 0.1, mostly text-mined (3554):
ANXA7 ASAH1 CDK5 ETS2 F3 IFNB1 JUND LCN2 MMP1 ODC1 PAEP PGR PKM PLA2G1B PRKAA2 PRKAB1 ROS1 RPE65 S100A8 CCL5 MAP2K4 TGM4 TIMP2 UVRAG YWHAZ
DYNLL1 TNFRSF10B INPP4B CFLAR SQSTM1 AURKB KDM4A CKAP4 PSIP1 KDM1A TBC1D9 SMUG1 GDE1 MED15 PTOV1 COL18A1 MTDH AZIN2 GADL1 MIR193A MIR31 MIR96 AGT ALOX12 BCR
BMP2 BMP6 CCK CDC6 CDK2 DPYSL3 E2F3 EIF4EBP1 ELK1 FKBP4 GNRHR HOXC6 IGFBP1 CCN1 IL1A ILK INSR TACSTD2 MYO6 NGF NTSR1 PHB1 PIN1 PLG PMS2
MAP2K7 RARRES1 ROCK1 SATB1 SDC1 SGK1 SP1 TGFB1I1 TIMP3 PTTG1 KAT5 DKK1 GOLM1 PLB1 LINC01194 MIR15A MIR29A MIR301A MIR30C2 ADM JAG1 FAS AXL BDNF RUNX3
CD151 CDK1 CDH11 CDX2 CTBP1 CTLA4 CTNND2 DLX1 ENO2 F2R CXCL1 GTF2H1 HTC2 IGFBP2 IL15 LGALS1 CCN3 PDCD1 RAD9A REN S100A4 SFRP1 STAT1 TGFB2 TLR3
XPC TNFRSF11A GPRC5A POSTN CTCF PPARGC1A KLK11 SLCO2B1 NUP62 SLCO1B3 TBX21 KLK14 WWOX TLR9 PMEPA1 CHPT1 MIB1 CIP2A NANOG PDGFD OXER1 STEAP2 MIRLET7C MIR100 MIR185
MIR186 MIR200B MIR210 MIR212 MIR23B MIR27A MIR30C1 MIR34B HPC3 MIR133B MIR449A CBR3-AS1 AGTR1 ALDH1A1 ANG CHUK CCR5 CCR7 CREB1 CSTA CYP2B6 AKR1C2 TIMM8A ATN1 DUSP1
EDNRB ELK4 EPHA3 ERCC5 ESRRB FABP5 FGF7 FGFR3 FLT4 GAPDH GAS6 GC GH1 GTF2H2 HMGA1 ID1 ID4 CXCR2 INHA KRT18 SMAD2 SMAD3 MTR MYH6 NOS2
PNP PRDX1 PAK1 MED1 PPP5C PRKCA PRKCB PKN1 MAPK7 KLK10 PSAP PSMA1 CXCL5 SIAH2 SLPI SMARCA4 SNAI1 SOAT1 STK11 TAC1 TCF7L2 TGFBR1 TP73 NR2C2 TRAF6
TXN FZD4 SPHK1 XPR1 CD163 PAGE4 AKAP12 NCOR2 ZEB2 UBE2C PEG10 SEC14L2 LPAR3 SGSM3 ADIPOR1 DCTN4 LEF1 HSD17B7 UGT1A1 IMPACT NLRP2 TDRD1 CXCL16 GAS5 TMPRSS13
LMLN PRRT2 LYPD5 MIR152 MIR222 VN1R17P MIR331 MIR193B POTEF HOTAIR ABCA1 ADCYAP1 ALB ALOX15B ALPP ANGPT1 ANGPT2 ANXA5 APOE BLM BTF3P11 CALM1 CALM2 CALM3 CAPZB
CASP1 CCNB1 CDC25C CDK4 CDK9 CDKN3 CEACAM5 CHKA CHRM3 VCAN CYP2D6 DAB2 DCN DDIT3 DDX5 E2F5 EEF1A1 FKBP5 FLI1 FLNA FLT1 GPC1 UTS2R GPER1 GRN
H2AZ1 HLA-DRB1 HMMR HNF4A HNRNPK ITGAV KCNH2 KLK1 LDLR LEPR LOX CD46 MDK MKI67 ABCC1 NME1 NPY NOTCH3 NPAS2 NTRK1 PAX2 PECAM1 PGK1 PLA2G2A PPT1
PRLR PTK6 RASA1 RASGRF1 REST SET SOD1 SOS1 SRY SSTR2 TFF1 THY1 NR1H2 XRCC3 BTG2 TFPI2 HMGA2 MLRL USP9X RECK SOCS1 BECN1 TRIM24 SOCS2 SLC16A4
SLC16A3 ABCG2 SPRY2 DLC1 FST SEMA3C IFI44 TXNIP HPSE SUB1 ZHX2 SH2B1 PDCD4 CERS2 ANO7 IL17D TRPM7 TUG1 KDM3A NDRG2 LGR6 WDR77 NOX5 DHDDS ARHGAP24
PROK1 HAVCR2 MRGPRX3 MRGPRX4 PRAP1 GPR151 OR51E1 PDIK1L PRSS55 FOLH1B ALKBH3 MRGPRX1 MIR126 MIR130B MIR139 MIR150 MIR154 MIR155 MIR20A MIR214 MIR223 MIR26B MIR29B1 MIR29B2 MIR93
GPR166P MIR378A LINC01672 COMMD3-BMI1 H3P33 A2M ACACA CRYBG1 AMELX ANXA6 AQP3 ARRB2 CEACAM1 TSPO CASP7 CD40LG CFL1 CFTR CISH CNR1 CPT1A CSF1R CTSK CTSZ CYP1A2
CYP11A1 CYP27A1 DSPP ECE1 ENG EPO ERCC1 ESRRA FABP4 ACSL3 FAP FER FGF13 FHL2 XRCC6 GBX2 GDF2 GLO1 GLS CXCR3 GSN HADHB HDAC2 HIC1 HK2
HLA-A HOXC8 HP HPRT1 HSPD1 HSPG2 HYAL1 IL7 IL17A ITGB1 KIT KIF22 KPNA2 LDHA LGALS8 LRP1 MCM7 MECP2 MMP16 MST1R MT-CO1 NFATC1 NPM1 OSM P2RX7
PA2G4 PKD1 PLAT POLB PPARD MAP2K5 LGMN PTBP1 PTPN1 RAC3 RAP1A RBM3 SNORD15A RPS6KB1 SELE SFRP4 SIM2 SOD3 SPG7 SREBF2 SSTR1 ADAM17 TEP1 TFPI TGM2
TLR1 TP53BP1 CRISP2 TSG101 TSPY1 UBE3A TRPV1 WNT11 ZFP36 FOSL1 KDM5D NR0B2 SLC43A1 PIAS1 PDLIM4 IRS2 CDK5R1 ARHGEF7 CCNA1 RGN ARHGEF2 NOG CLOCK MTSS1 TNK2
PAK4 PRMT5 OLFM4 CXCL13 LYVE1 TMED10 PIM2 WWP1 FSTL1 ELL2 KDM4B SRRM2 TNFAIP8 NOC2L FOXP1 AGO2 RBMS3 GIT1 NOB1 KLK12 SLC45A2 NUSAP1 MZB1 TNFRSF12A SCARA3
MPC1 ING3 XAF1 LGR4 PBK PNO1 WFDC1 SLC52A2 LIN28A SETD7 SESN2 MIEN1 PRAC1 SRRM4 SNORD35B MAK16 SPZ1 SNORD14B SNORD14C SNORD14D SNORD14E ANIB1 PWAR1 PRUNE2 CTBP1-AS
MIRLET7B MIR132 MIR148A MIR16-1 MIR191 MIR199A1 MIR199A2 MIR19A MIR200A MIR206 MIR22 MIR23A MIR27B MIR32 MIR320A MIR99A MIR424 MIR499A MBOAT4 UCA1 TSPY3 CDKN2B-AS1 TSPY10 HOTTIP PCAT14
LOC110806263 ABL1 ADAM10 AGER ALCAM ALDH1A3 ALPI BIN1 RND3 ARNT ARR3 ALDH7A1 BCL2L1 CXCR5 BMP4 BTK VPS51 CA9 CAPG CAPN2 KRIT1 CD38 CD40 CD47 CD59
CD63 CDC20 CDC42 CDK7 CDK8 CDKN2B CEBPB CHI3L1 CCR4 CCR6 COMP MAP3K8 COX8A CLDN4 CPOX CPT2 CRAT ATF2 NKX2-5 CXADR DAPK3 DDC DPEP1 DPP4 HBEGF
EPHA2 EPAS1 EPHB4 ETV6 F2RL1 EFEMP1 FDPS FOXC2 FTH1 FUS FUT4 FYN GDNF GFI1 GHRHR GHSR GNAS H1-0 H2AX HDGF HIP1 HMGCR NR4A1 FOXA2 HOXA10
HOXA13 HES1 HSD17B2 HSD17B4 HSF1 TNC IAPP ICA1 IFNA1 IFNA13 IL2RA IL2RB IL13 IDO1 ITGA6 ISG20 ITGA5 ITK KCNMA1 KISS1 KRT8 KRT19 LAMB3 LAMP2 RPSA
LASP1 LGALS3BP LIG4 LIMK1 LMO2 LPA LRP5 SMAD1 MAGEA3 MAZ MEIS1 MEIS2 MT1A MT-ATP6 PPP1R12A NCAM1 DRG1 NEDD4 NF2 NHS NTRK2 OLR1 PBX1 PCBP1 PDGFRA
ENPP1 PER1 PFKFB4 PGF SERPINB5 PIP PITX1 PKD3 PLA2G4A SERPINF2 PLXNB1 PMAIP1 PPP2CA PRG2 PRKAR1A PRKCI MAPK9 MAP2K1 KLK6 PSMD7 PTH PTGS1 QSOX1 PTPN7 PTPRF
PYCR1 RAN RARA RING1 BRD2 RPL19 RRAD RREB1 RRM2 SORT1 S100A6 SCD SFRP5 SHH SHOX2 FSCN1 SQLE SRM SRPK1 SSTR5 ST13 STC1 STIM1 SYP HNF1A
TCF3 TEAD1 TEK TERF2 TFAP2A TFRC TGFB3 THBS2 TOP2B TRAF2 TRPM2 TRPS1 TXNRD1 TYR VCL VIPR1 VTN NSD2 WNT1 XRCC4 ZNF217 PRDM2 FZD5 SLC7A5 H4C9
AXIN2 FZD8 H4C1 H4C4 H4C6 H4C12 H4C11 H4C3 H4C2 H4C5 H4C13 H4C14 PLA2G6 PLA2G10 SPARCL1 CUL4B CUL4A BHLHE40 HSD17B6 PDE5A EIF3B RIPK1 ADAM15 WASF1 SPAG9
SLC7A7 SLC7A6 USP2 CBFA2T2 EXO1 SLC33A1 PPIG COX5A ATG5 PTGES HDAC4 PCLAF MELK MAGI2 TLK1 G3BP2 NR1I3 AKT3 PARP2 HUWE1 TRAP1 RBM5 TRIM13 TRIB1 SPRY1
LANCL1 AKR1A1 TUBB3 CAP1 CARM1 GNA13 POLD3 PTGES3 PLAC1 LILRB1 SMR3B GADD45G PRDX3 WDR5 RPP14 ZWINT CDC37 PTP4A3 CBX3 MMRN1 TPX2 PHLPP2 KDM4C PHF8 PHLPP1
PPP1R13B CBX5 GNL3 NUPR1 LATS2 NOX1 PELP1 LAMTOR2 MYLIP RACGAP1 UHRF1 OBP2A NDUFA13 ABHD5 ING4 LINC00328 ERGIC2 SF3B6 XRN1 UGT2B28 DDX56 PPP1R12C ANO1 TRIM68 FBXW7
MEG3 CAMK2N1 HES6 TRIM36 MYDGF EMSY PLAAT1 DANCR GATAD2B KIDINS220 SUGP1 HAMP CCDC181 ZNF410 TP53AIP1 GOLPH3 TTTY15 SMYD3 FTO CAMKMT CMIP DIAPH3 TLR10 NUF2 SOX7
ITCH CCDC8 MAGT1 KAT8 TCHP LZTS2 ORAI1 ZIC5 ARL11 AGAP2 DCD H4C16 ZBTB46 SLC2A12 TMPRSS6 CADM4 SPATA19 RICTOR CAVIN1 TMED10P1 TRIM59 KMT5A FENDRR MIR107 MIR125A
MIR130A MIR137 MIR192 MIR198 MIR30A MIR33A MIR17HG MIAT MIR330 MIR335 MIR361 MIR381 MIR425 H4C15 MIR452 MIR409 MIR146B MIR500A MIR483 MIR455 CXADRP1 MIR574 MIR615 SSX2B MIR888
MIR708 MIR1301 MIR2909 MIR466 LINC-ROR PGR-AS1 LINC02605 H3P8 H3P17 ACLY ACTC1 ACTG1 ACTG2 ACVR1 ACVRL1 ADCYAP1R1 GRK3 AFP AGTR2 AMD1 AMH APAF1 APP AQP1 AQP5
AQP9 TRIM23 AREG RHOA BMAL1 ARSB ATHS BAG1 BBS2 BCHE BMP1 BMPR2 BMX BNIP3L KLF9 BUB1 CAD CANX CAPS CASP10 CBS CCND3 CCNG1 CD28 CD34
CD81 CDH2 CDH3 CDK6 CEBPA CEBPD CETN1 CGA CHEK1 CHRM1 CKS1B CMA1 PLK3 CRMP1 CRY1 CRY2 CRYGD CRYZ CSF1 CSH1 CSH2 CSNK1E CSNK2A2 CCN2 CTRL
CTSL CUX1 CX3CR1 DAPK1 DCC DHX15 DKC1 DMBT1 SARDH DNMT3A DRD2 DSG2 DUSP2 DVL3 EEF1A2 EEF1B2P2 EEF2 EGR3 SERPINB1 MARK2 ENO1 EP300 EPHA7 EPOR ERBB4
ERCC6 ESRRG EVX1 FCGR3A FECH FGF1 FGF9 FH FLII FLNC FMOD FRA7G FRK FRA16D FSHR FTL FUT1 FUT8 GATA1 NR6A1 GDF9 GEM GJB2 GLI2 GLP1R
GLUL GNRH2 GPLD1 GPX2 GPX4 GRB10 GRM1 CXCL3 GUSB GZMB HAGH HADHA HCLS1 HCRT CFHR1 HGFAC HLA-B MNX1 HMGCS2 HNRNPA1 HNRNPL HPR AGFG1 HSPA1B HSPA1L
HSPA8 IARS1 IFI16 IGFBP5 IGHG1 RBPJ IKBKB IL5 CXCR1 IL9 IL11 IL11RA IL13RA2 ING1 INSRR IRF6 ITGA2 ITGA3 ITGA9 ITGAM ITPR3 KCNK2 KNG1 KIFC1 KRT13
LAMP1 LBR LCK LIF LOXL2 CYP4F3 SMAD7 SMAD9 MAGEA11 MAN2A1 MAX MC1R MCC MCM2 MDH2 MEN1 CXCL9 MAP3K11 FOXO4 NR3C2 MMP11 MT1G MT1X MTRR MUC2
MUC6 MX1 MYB NUCLEOLIN NEDD8 NEDD9 NEK1 NEU1 NQO2 NODAL NPR1 NT5E NTRK3 NR4A2 OAS1 P4HA1 SERPINB2 PAX5 PDB1 PF4V1 PFN1 PGC SERPINA1 PIK3C2B PKD2
PKP1 SEPTIN4 POLR2E POU3F2 PPP1R8 PPP2R2C PRKAR2B PRKCE KLK7 PTAFR PTGER4 PTMA PTMAP4 PTN PTPN6 PTPN13 PTPRA RAC2 RAD21 RALA RASA2 RBBP8 RBL1 RBL2 RBP1
RBP4 RCN1 RENBP RET RGS2 RNASE3 RNF6 RORA RPS2 RPS6KA3 RPS7 RPS21 RRBP1 S100A1 S100B SAI1 SARS1 SAT1 CCL11 CCL19 CCL22 SDCBP SEC14L1 SEMA3F SFRP2
SGTA SHMT1 ST6GAL1 SKI SLC1A5 SLC2A3 SLC2A4 SLC16A1 SLC18A2 SLCO1A2 SMARCE1 SMO SNCA SOX5 SOX11 SPINT1 STK4 TAGLN TBX2 TBX15 ELOC TCF4 TCF7 NR2F2 NKX2-1
TLN1 SEC62 NR2E1 TSPAN7 TM7SF2 TMPO TNFRSF1A TNFRSF1B TRPC3 TRPC6 TTPA UBA7 UCHL1 UCN SLC35A2 SCGB1A1 UGT1A UTRN VEGFB WNT7B XBP1 XIST YES1 MZF1 PCGF2
TRIM25 ZNF154 ZYX SCLC1 PLA2G7 FGF23 FXR1 ANP32A SLC14A2 SMC1A NAA10 TKTL1 USP9Y FZD1 PIP5K1A DOC2A DENR KHSRP PSMG1 DGAT1 PAGE1 HRK TNFSF12 TNFSF9 FADD
TNFRSF10D TNFRSF10C NRP2 CCN4 HDAC3 TSC22D1 KAT2B PER3 PER2 AP1S2 BCL10 FOXH1 TRPA1 UBE2M AIP DIRAS3 PRY BPY2 USP14 CCNE2 NEURL1 EBAG9 REPS2 DCLK1 NOLC1
MSC COPB2 SOCS6 TRIP13 RECQL4 SELENOF LPXN FHL5 ADAMTS1 TBPL1 CXCL14 PRDX6 RNF14 TRAF4 ABCG1 CLCA2 ULK2 DCAF1 DLGAP5 BMS1 RB1CC1 POM121 WASHC5 DLEC1 MVP
THOC1 DNM1L NR1H3 TSPAN1 KIF20A TRIM28 DHRS9 RNF41 CTDSPL RABEPK RAMP1 STUB1 MAEA APC2 APBB3 CNPY2 KLF2 SEMA3A TUBA1B PIAS3 ECI2 MERTK CLEC10A ATG7 PRDX4
HTATIP2 PAICS HEXIM1 NPRL2 NES KDM5B IQGAP2 SEPTIN9 CCR9 NEU3 PPP1R13L CCL27 BTG3 STIP1 EBNA1BP2 IMMT TMSB15A ESM1 PTPRT PTENP1 WIF1 PARK7 STK38 ACOT7 MGLL
VASH1 MLXIP ATF6 RAB3GAP1 NCOA6 CDK19 SARM1 KDM6B ATG4B NBEAL2 WWC1 SIRT3 ANGPTL2 HEY1 CBX7 TRIM29 CADM1 GABARAPL1 IL17RA KIF4A IFIT5 SUN2 RASGRP3 WWTR1 LRIG1
ATRNL1 GLCE APPL1 FBXO8 ARFGAP3 HSPB8 INTS6 HBP1 PABPC1 SIGLEC7 LAT SND1 TSPAN13 BBC3 SRPX2 PDLIM3 BHLHE22 RABGEF1 MCAT MCTS1 ATAD2 UBE2T NOP53 SPANXA1 NOX4
DELEC1 CUZD1 IRX4 F11R ANGPTL4 SDF4 JPT1 HSPA14 IGF2-AS TRPV2 DCDC2 LIMA1 VTA1 DHRS7 NLK RAB23 GHRL ARID4B BCO1 DUOX1 FAM3B EPB41L4B UGT1A10 UGT1A8 UGT1A7
UGT1A6 UGT1A4 ASPN SARS2 SLC52A1 CEP55 NAT10 STEAP3 SLC39A9 AGK CMAS BTNL2 RNF20 LTB4R2 MMP26 TMPRSS4 SLC2A4RG PNPLA2 SMURF1 SPC25 NDRG3 BIRC6 SEMA6A PCDH10 ZBTB4
PBOV1 BRCA3 MIIP TSPYL2 VSIR ABCG4 MLST8 FBRS IKZF5 CDCP1 MARCKSL1 VKORC1 BHLHE41 BIRC7 SRD5A3 CENPU MAP9 WLS ASRGL1 PPP1R2C ZKSCAN3 SLC44A4 ZFP91 NPL MAP1LC3B
TLCD3B BCO2 REG4 MINDY4 RPAIN AFAP1-AS1 TNS4 SNHG7 SNHG12 EAF1 SCIN WNT3A ABCC10 SLC25A21 PYGO2 ORAI3 WDFY2 BATF2 TWIST2 LARGE2 CANT1 VPS37A CKS1BP7 NRG4 LYPD4
PAQR3 KLB AGR3 LRATD2 MAGEB6 SLC5A8 ZNF92 USP12 MED19 VWCE HEPACAM MARCHF8 ZUP1 FOXK1 ASPM H19 HMGN2P46 TMSB15B FFAR4 ARMH1 ACTBL2 PRAC2 SAP30L-AS1 NANOGP8 VGLL3
LIN28B HAGLR MIR106B MIR140 MIR144 MIR15B MIR18A MIR187 MIR188 MIR25 MIR28 MIR296 MIR29C MIR302A MIR30E MIR34C POTEKP MIR323A MIR328 MIR338 MIR340 MIR342 MIR345 MIR376C MIR372
MIR373 HCG11 MIR377 MIR379 MIR383 MIR429 MIR490 MIR493 MIR494 MIR497 MIR503 MIR505 POTEM XAGE1B XAGE1A MIR539 MSMP MIR572 MIR605 MIR618 MIR628 MIR642A SPANXA2 VTRNA2-1 MIR875
MIR744 MIR374B MIR301B MIR543 LOXL1-AS1 MIR1266 MIR1271 MIR3622A PCAT6 CCAT1 MICA MIR4534 SPRY4-IT1 TRPM2-AS TP53COR1 PCAT2 PCAT29 PCSEAT SNORD138 LOC110351180 MNS16A H3P28 ABL2 ACAT1 ACO1
ACR ACO2 ACP2 ACTL6A ACVR2A ADA ADAM8 ADH1C ADH5 ADRA1D GRK2 ADSL TLE5 NR0B1 AIC ALAS1 ALDH3A1 ALDH1B1 ALK ALPL AMFR AMHR2 AMPD1 ANPEP AIRE
BIRC2 BIRC3 APOA1 APOC1 APOD AQP7 ARF1 ARG1 ARHGAP1 ARHGDIA ARSL ARSF ARVCF ASCL1 ASS1 ATF4 RERE ATOX1 ATP12A ATP2A3 ATP5F1A ATP5F1B ATP6V0C AVP AVPR2
AZU1 BAAT BACH1 BCAT1 BCL2A1 BCL3 OPN1SW BGN BID BIK BLMH BMP3 BNIP2 DST BST1 BTF3 BTG1 BUB1B SERPING1 MYRF CACNA1D SLC25A20 CALD1 CAMP CAPN3
CASP2 CASP5 CCKBR CCNA2 CCNE1 CD1D CD3E CD14 CD33 CD36 SCARB1 SCARB2 ENTPD5 CD48 CD68 CD69 ADGRE5 CDC5L CDC25A CDC25B CDH10 CDKN1C CDO1 CDR1 CLGN
CENPA CENPE CFL2 CGB3 CHAD RCBTB2 RCC1 CIRBP CKS2 CLCN2 CLCN3 CLIC1 CLK2 CCR1 CCR3 ABCC2 CNN2 CNR2 CNTN1 COL1A1 COL4A1 COL4A3 COL4A6 COL6A1 COL12A1
COPB1 CPD CRABP2 CREM CRH CRKL CRX CRYBB2 CRYGC CSF3 CSNK2A1 CST3 CTAA1 CTBS CTH CTSE CYBB CYP2B7P CYP2C8 DACH1 DAXX DAZ1 DBI DBN1 DCK
DDB1 DDB2 DDOST DDX3X DECR1 DES CFD DIO2 DIO3 DLD DLST DMD DNAH5 DNASE1 DNASE1L1 DNM2 DNTT DPYS DRD1 DSC2 DSC3 DSP DTYMK DUSP3 DUSP5
DUSP6 DVL1 DVL2 E2F2 E2F4 TYMP ECM1 ECT2 EFNA2 EFNA5 EFNB1 CELSR3 EIF2S1 EIF4EBP2 EIF4G1 EIF5A ELANE ELAVL1 ELF1 ELF3 ELF5 EMD CTTN ENDOG ENPEP
DMTN EPHA1 EPHA5 EPHB6 EPHX2 EREG ERCC3 ERCC4 ERN1 FBL ETV2 EYA2 EZH1 F2RL2 F9 F13B FAAH FANCA FAT1 FBP1 FCGR2A FDFT1 FEN1 FGF6 FGF11
FGF12 GPC5 FKBP1A FOXF1 FOXF2 FOXD1 FOXJ1 FOXD2 FLNB FLOT2 FLT3 FLT3LG FRG1 NR5A2 ADAM2 GAST FUT3 FUT6 FUT7 FZD2 G6PD GAB1 GABBR1 GABRE GAD1
GAD2 GAGE7 GALNS GATM GBP1 GBX1 GCG GCK KAT2A GDF10 GFAP GFRA1 CBLIF GJB1 GPC3 GCLC GLDC GLI3 GLUD1 GNA12 GNB2 GNB3 GOLGA2 SFN GPR4
NPBWR1 GPR31 GPR39 FFAR1 GRK5 GSK3A GSR GSTA2 GSTM5 GTF2H3 GTF2H4 GTF3A BRF1 GZMM H1-1 HAS3 HCFC1 HCRTR1 HCRTR2 HDLBP HELLS HFE HHEX HIVEP1 HLA-C
HLA-G HMGB3 HMGCS1 HNMT HNRNPA2B1 HNRNPAB HNRNPC HOXA1 HOXA9 HOXB@ HOXB7 HOXC@ HOXD10 HPD AGFG2 HRES1 HSD11B1 HSF2 HSPA2 HSPA6 HSPA7 HSPA9 DNAJB1 HTR1B ICAM4
MRPL58 ID2 IDH2 IFIT3 IFNA2 IFNGR1 IGFALS IGFBP4 IL4R IL7R IL10RA IL12A IL15RA TNFRSF9 ILF3 IMPDH2 INCENP ING2 INHBA IRAK1 IREB2 IRF1 IRF2 IRF7 ITGA4
ITPR2 JARID2 KCNN4 KIF2A KIR3DL1 KLRB1 KIF11 KPNA1 KPNB1 KPNA4 KRT16 L1CAM LAMA3 LAMB1 LAMC2 LBP LCP1 LCT LDHC LGALS4 LGALS7 LHCGR LIMK2 LIPA LMNB1
LNPEP LRP6 LTA4H LTA LTBR LTF LY6E LYN TM4SF1 CAPRIN1 MARCKS MXD1 MAG MAGEA2 MAGEA6 MAL MAN2C1 MAP4 MAPT MAT1A MAT2A MB MBL2 MCM3 MCM5
MEFV MAP3K3 MAP3K5 MEOX1 MEP1A MGAT1 MGAT5 KITLG CD99 MID1 MITF MNAT1 MPZ MYO1B MSH5 MSN MT1B MT1E MT1F MT1H MT1JP MT1M MT1L MTHFD1 MT-ND6
MTNR1A RNR2 TRIM37 MUSK MVD MYCLP1 GADD45B MYH11 MYLK MYO1C MYO1E MYO5A HNRNPM NAIP NAP1L1 CEACAM6 NBL1 NCAM2 NCK1 NDUFB2 NEK3 NELL2 NEU2 NEUROD1 NFIX
NFKBIA NID1 GNE NNMT NOS1 NOTCH4 NPPC NRAS ROR2 DDR2 OAS2 OAZ1 OMP OPCML OPHN1 CLDN11 P2RX5 P2RY1 P2RY2 PAK3 REG3A PBX3 PCBD1 PCDH7 PCDH9
SERPINA5 PCK2 PCSK1 CDK16 PCYT1A PDE4A PDGFB PDGFRL PDK1 PDK4 ENPP2 PDPK1 PEX6 PF4 PFKFB3 CDK14 PGAM1 SERPINB6 SERPINI1 PI4KA PKLR PKHD1 PLCG1 PLD1 PLD2
FXYD3 PLN PLRG1 PLXNA1 PLXNA2 PMP22 POLA1 POLG POLR2A POMC POU2F1 POU4F1 POU4F3 PPIA PPID PPM1A PPP1CB PPP1R1A PPP1R2 PPP1R3A PRCP PRKACA PKIB PRKAR2A PKN2
PSPN PROX1 PRSS3 MASP1 PRTN3 PSEN2 PSG1 PSG2 PSG7 PSKH1 PSMA5 PSMB1 PSMB5 PSMB6 PSMB9 PSMC6 PSMD4 PSMD10 PSPH PTCH1 PTGDS PTGER1 PTGER2 PTGER3 PTK7
PTPN11 PTPN12 PTPRN2 PTX3 RAB3B RAB5A RAB6A RAB27A RAB27B MOK RAG2 RALGDS RAP1GDS1 RAP2A RAPSN RARG RARRES2 RBBP5 RBMY1HP RDH5 RDX REG1A UPF1 RGS12 RHEB
RHO RLN1 RIT1 RNF2 ROM1 RPGR RPL13 RPL22 RPL29 RPL31 RPS6 RPS6KA1 RPS6KA2 RPS24 RPS27A RYK S100A2 S100A7 S100A11 SAA1 SAFB SAG SALL1 TSPAN31 ATXN1
SERPINB3 SCN1A SCN9A SCTR SRL CCL18 CCL20 CCL21 CCL25 CXCL6 CXCL11 SDHC SEL1L SEMG1 SRSF1 SRSF5 TRA2B SFTPB SFTPD SH3BGRL SHC1 SHMT2 SIAH1 ST3GAL1 ST3GAL3
STIL SIPA1 SIX1 SKIL SLC1A4 SLC2A5 SLC3A1 SLC14A1 SLC19A1 SLC22A1 SMARCA2 SMN1 SMN2 SMPD1 SMS SIGLEC1 SNRNP70 SNRPN SORD SOX1 SOX10 SOX15 SPAM1 SRPK2 SSRP1
SSTR3 STAR STX1A STXBP3 SUOX SUV39H1 SYK TAF1 TAL1 TARBP2 TARBP2P1 TAT TAFAZZIN TBP TBX5 TBXA2R TCF12 TCF21 TCN1 TRBV20OR9-2 CRIPTO CRIPTO3 TMBIM6 TERF1 TF
TFAM TGFBI TGFBR3 TGM1 TH THAS THBD THBS4 THOP1 THRB TK1 ICAM5 TLE3 TLR2 TSPAN8 CLDN5 CLEC3B TOP1 TPD52L2 TPM2 TPR NR2C1 TRAF5 CCT3 TRPC1
TSC2 TTF1 TTK TTN TYRO3 TYRP1 UBC UBE2G2 UBE2I UBE2L3 UBE2N UBE2V1 SUMO1 UGT2B10 UNG USF2 USP1 VCAM1 VDAC1 VGF VHL VIPR2 VIS1 BEST1 WIPF1
WEE1 WNT3 WNT7A WT1 XDH XPNPEP2 XRCC2 XRCC5 YY1 YWHAH ZFX ZNF143 ZNF185 SLC30A1 SLC30A4 PTP4A1 PXDN SEMA3B SLBP ST8SIA4 DEK DDX39B TFEB GHS SEM1
TUSC3 CCDC6 SLC25A16 PTP4A2 CDK2AP1 GPR68 GAN AKAP1 ELL TAM ESS2 KDM5C TRRAP ACOX3 AXIN1 FZD6 FZD7 SRPX ULK1 STK24 SMARCA5 PPFIA2 PIK3R3 NIPSNAP1 ELP1
DGKZ COPS3 YARS1 LY6D STC2 NUMB TNKS EIF3D MARCO GALNT4 ABCC3 ADAM19 RNGTT CD164 CCNK CDKL1 FGF17 CD84 GGH CCN6 ALKBH1 FCGBP APLN ZPR1 BUD31
CPNE1 SKAP2 NOL3 HIP1R RHBDL1 PKD2L1 PRC1 SYT7 CLDN8 CLDN1 CDY1 USP10 SMC3 ATG12 PDCD5 DYRK1B BUB3 SLC16A7 HACD1 VAPA DLG5 IL32 CACNA2D2 PDLIM7 MAPKAPK2
CYTH1 ADGRG1 TRIP10 CNOT8 VAMP3 SLIT2 UBE4A ITGBL1 KL TMPRSS11D NTN1 CDY2A NCR1 QKI AIM2 MAP4K4 GGPS1 PICK1 PCYT1B ROCK2 SLC4A7 BAG5 BAG3 TP53I3 NRG2
MACROH2A1 APOBEC3B CREB5 RNF7 MICAL2 MDC1 LPIN2 CEP57 BLTP2 SEMA3E SART3 TCAF1 SNPH STARD8 KMT2B PIEZO1 SPOCK2 RNF40 SPATA2 GINS1 ZBTB24 RHOBTB1 UBAP2L SV2B MRC2
RABGAP1L MFN2 KIF14 MAGEC1 USP15 FGF19 TNFSF15 NUP153 CCS RCE1 HNRNPDL SCO2 ABI1 BCL2L10 FRAT1 TROAP SMC4 ABCC5 ABCB6 ACTR2 OPTN G3BP1 ATP6AP2 RBM6 TXNDC9
PSME3 EIF1 TOPORS DDX39A PSMD14 STX6 RIDA POP7 STAM2 IRX5 STAG1 UBE4B EFS SIGMAR1 BCAS2 MARCHF6 TNIP1 TFG MICU1 CITED2 IRF9 TUBB4B MYL9 RACK1 NDC80
SPAG11B BASP1 RAPGEF3 FAM3C GPNMB MAD2L2 TACC3 ZBTB18 NXF1 SEC23A CREB3 SEMA4F SEMA4B APPBP2 CIB2 HYOU1 IPO7 MRPL28 CCT4 CCT2 TACC2 SORBS1 SCGN SMC2 PRPF8
SH2B2 P3H4 SPAG5 POLR3G TRIM16 CD226 TNFSF13B B3GNT2 DLL3 USP39 UGT2B11 PLK4 GIPC1 DHS POP4 ZNF266 NEK6 FRS3 FRS2 SRCAP CFHR3 MALT1 JTB BRD8 EHMT2
RNPS1 FASTK RAB40B YWHAQ ADIRF METAP2 SF3B2 TLK2 LILRA3 DSTN ADRM1 DDX52 ABHD2 WWP2 TPPP DIDO1 SPACA9 ATE1 KIF3A PLAAT3 SLC2A6 ANXA10 POLI DDX20 DUSP10
HPS5 PDCD10 PADI2 FILIP1L PXMP4 DDX19B KLF12 KLF8 SCN11A CYP4F8 VSIG4 FKBP9 PHB2 SYNPO ATF5 CRIPTOP6 NLGN4Y COBLL1 NLRP1 FASTKD2 CLSTN1 KHDC4 ARSG KLRK1 PLA2R1
SIRT2 SNW1 PTGR1 NINL PDZD2 WDTC1 TNIK PDS5B ENDOD1 SETX CAND2 SWAP70 PPRC1 EPB41L3 SEPTIN6 TTLL12 LPIN1 LARP4B MLC1 RRS1 SIK2 MCF2L FBXW11 SIN3B NCAPD3
USP22 SYNE1 LARP1 CRTC1 NCAPH DICER1 COMMD3 KCNH4 ITGB3BP TMED3 HEY2 HAAO SCRIB ANP32D ANP32CP KAT6B CDK20 DDAH1 FAM215A CORO1C DAPK2 ZMYND8 NTSR2 KPNA6 SNHG1
SLC7A11 PLA2G15 SH3BP4 SGK3 PRKD3 FLRT2 TFIP11 SLC39A6 MTO1 PRDX5 BACE2 MGAT4C PARM1 DCAF12 BRMS1 MPC2 INTS7 RCHY1 NELFB SOSTDC1 ADGRA2 CHD5 RAB11FIP5 KLK13 GPSM1
PRPF31 TRPC4AP SERBP1 TES PTPN22 FBXL4 FBXW8 CNNM1 HEYL GAGE12I SNORA73B SNORD48 GPR160 DNAI1 MLH3 NAAA IL37 IL17B GPR162 SIT1 PCDH17 LSM1 BMP10 POLL STK39
DESI1 HTRA2 MAT2B EML4 TRIB2 NXT1 TBK1 BRD7 CLEC2D USP25 TMOD4 SERTAD1 NRBP1 BAZ2B LMCD1 BICRA SH3KBP1 VSX1 ADGRE2 RRM2B SMARCAL1 GEMIN4 ASAP1 HEBP1 CDON
PDE11A SOST ASCC1 VPS36 DESI2 PRLH ATL1 SH3GLB1 RMDN1 HSD17B12 HSD17B11 CRBN CPA4 CRIM1 NT5C3A TFDP3 SCAND1 TLR7 CYP39A1 TLR8 PLAC8 PHF21A SPG21 FZR1 ERVH-4
UBR5 POP5 EIF3L MAGEC2 YTHDF2 PRRX2 RHCG ISYNA1 CXXC5 SIRT7 SIRT6 IL23A KLF13 TMBIM4 FKBP7 SARAF ASB2 CYB5R2 STK26 RSF1 MAP3K20 BCL11A S1PR5 DCUN1D1 NANS
SOX18 TERF2IP DGCR8 APBB1IP SHLD2 ROBO4 DDIT4 GNL3L DLL4 UGT1A5 EGLN1 UGT1A9 UGT1A3 TMED9 TRIM44 MBTD1 DYM ESRP1 PGPEP1 ALKBH5 CDKAL1 LPCAT2 PINX1 MARCHF1 MTNAP1
PTCD3 ATG16L1 MED9 CDCA8 PRMT6 RMDN3 PBRM1 MAP1S ARL8B SETD5 PACC1 ASXL2 IMP3 QRSL1 ACOXL LARP6 LAPTM4B HJURP STYK1 PPP4R1L MCM10 ZNF331 CDCA7L IL17RB SOX6
SUPT20H STAP2 AMBRA1 DEPDC1 SYBU HIF1AN URGCP MFN1 SLC30A6 KDM4D ASF1B CDC50A DEPDC1B CAND1 UBAP2 ACSS2 SULF2 SLC50A1 PCDHB9 PCDHA8 TEX15 METTL3 SLC2A9 EIF5A2 AKIP1
GPR137 SPHK2 UGGT1 DPYSL5 SH3GLB2 C1GALT1 LXN DUSP22 RGMA AKR1B10 RAB25 CD177 APMAP RTN4 PELI1 SALL4 ZNFX1 ZMIZ1 CEMIP ERGIC1 AICDA MTUS1 XPO5 GPR158 ZNF398
STAMBPL1 ARRDC3 PREX1 ARHGAP21 MRTFA WDR48 TSHZ3 CHD8 SFMBT2 WDR19 RBAK CCAR2 RHOU OVOL2 OPRPN SELENOK RBM25 PRM3 GER RXFP1 AFAP1 ERVK-5 EXOC4 BACH2 ELOVL5
SLC5A7 SRR MCCC2 GAL3ST2 POPDC2 LRRC4 MOAP1 IFIH1 POPDC3 MMS19 PDLIM2 COP1 HHIP DCLRE1C INF2 SMURF2 ATPAF1 MEAF6 EXO5 DEPTOR P2RY12 IL25 SLC13A3 RASAL3 MRPL41
NDRG4 TMEM135 SLC2A11 DCTPP1 C1orf116 DHRS11 PLEKHF1 MMEL1 BCL2L14 PAGR1 CDC73 OBI1 TCTN1 ADIPOR2 NAA16 TIPE2 HSPBAP1 RTL10 ZDHHC14 SAP30L ZNF322 E2F8 FBXO31 KDM8 TMC5
EPHX3 LPCAT1 GGNBP2 GRHL2 PLEKHH3 ELOVL7 RMI1 UBTD1 PANK2 PIF1 PTGES2 MED28 FLAD1 TET1 CEP70 PDCD1LG2 TSGA10 APOL3 KDM7A SLC38A1 TRIM11 LBH SHARPIN KIF18A ELOVL3
INO80B DOHH MS4A8 PARP9 HSDL1 KATNAL1 USP44 QRFPR ATRIP RNASEH2C ARID5B MRI1 ALKBH7 TMEM79 ING5 BRMS1L VMA22 AKT1S1 HOOK3 L3MBTL3 LCOR MCM8 HOPX FNDC1 AFAP1L2
KIF2B DGAT2 ACCS CBX2 BUD13 RSPO3 SLC35B4 RITA1 NUDCD1 UBASH3B AJUBA COX14 RHPN2 TSPYL5 DIXDC1 GTPBP10 TGIF2LX FAM110B GADD45GIP1 MLIP STARD13 CARMIL3 RCCD1 UBXN11 NLRP12
WDR20 GLYATL1 CHMP4C PRDM6 IGSF8 LEMD1 ACP4 CGB5 FOXP2 SFXN1 CGB8 FOXQ1 TP53INP1 PPP1R14A EGLN2 EGLN3 PHF21B NACC1 TXNRD3 UCN3 NLRP3 CYGB LMTK3 ESCO1 MYSM1
GNRHR2 OSBPL10 C1QTNF3 UHRF2 TENT5B CTHRC1 LRRC58 LRRC3B SLC26A8 NIBAN1 APOA5 SLC16A10 PCAT4 ANKRD22 TMEM45B CYP2R1 LRIG3 FGD4 MTFMT CMTM3 TMEM219 MSI2 BACC1 EFCAB13 RN7SK
OSCP1 TSHZ2 TANGO2 OSR1 FLACC1 KCNH8 CD200R1 EMB PPARGC1B CD109 UNC5D FOXR2 S100A16 DEFB104A BPIFA2 ZNF280B CACUL1 SOCS2-AS1 ST13P4 PRIMA1 GCOM1 DRAIC ODF4 KCTD11 LINC00662
C1orf52 DNAJB7 COMMD1 PROM2 LRATD1 RMDN2 TAFA4 SGO1 PYDC2 CREBRF NKAIN2 AMOT AMOTL1 FEZF1-AS1 PEBP4 MIR124-1HG SLC35G1 DEUP1 PATE1 TAMALIN SPRED1 ZNF433 PAQR7 ZNF366 DACT2
ASXL1 SYNPO2 DNAJB1P1 B3GNT6 PAOX NSMCE1 CRTC2 APOBEC3A GKN2 CRYGEP TMEM17 SPRED2 RPL22L1 TIGIT RWDD4 HTRA4 CDY2B HIPK1 SLC36A1 TBATA TPCN2 SKA1 ZEB1-AS1 FAM13C JMJD1C
SKA3 PI16 LINC00518 LRWD1 CDY1B CADM2 CRMA NAALADL2 CASC2 PCSK9 ST6GALNAC3 ZNF683 ANKS4B BMP6P1 MAGEA2B IFNL3 LINC00304 CXCL17 NWD1 ZNF875 RNF149 EPHA6 PABPC1P10 ZNF660 SNHG15
YIPF6 POTED MT1DP TAS2R64P STING1 VSIG1 ZNF860 HSD17B13 KLRG2 CXorf66 SOX2-OT GEN1 NUP43 DNAAF3 SLCO4C1 RGSL1 KIF7 LINC01116 SNHG5 NSUN4 PEDS1 PEDS1-UBE2V1 SHISA2 HES5 LDLRAD1
LINC01138 SAMD5 GLIDR LRRC26 SERPINA2 THA1P USP17L9P MEX3D BCAR4 LINC00683 CASC15 GTF2H5 MIRLET7D MIRLET7F1 MIR10A MIR10B MIR122 MIR124-2 MIR124-3 MIR127 MIR128-1 MIR135A1 MIR136 MIR142 MIR149
MIR181A2 MIR181C MIR184 MIR190A MIR196A2 MIR197 MIR199B MIR208A MIR211 MIR216A MIR24-2 MIR26A1 MIR30B MIR7-1 MIR7-2 MIR7-3 MIR95 MIR98 TNFSF12-TNFSF13 TBC1D3B TBC1D3C PIM3 TMEM41B LOC440040 RNASEK
SUZ12P1 PLIN5 PSG8 ZFAS1 FOXB2 XRCC6P5 MIR135B MIR151A MIR302B MIR324 MIR369 MIR370 MIR196B LNCR1 MIR382 MIR384 MIR423 DEFB104B DUXAP9 DUXAP10 PCOTH MIR20B MIR433 MIR451A MIR410
MIR488 MIR491 MIR511 MIR202 MIR492 MIR432 MIR495 MIR498 MIR525 MIR520B MIR519D MIR501 MIR502 MIR506 MIR486-1 MIR487A LEF1-AS1 SNHG6 MT1IP GAGE12G MNX1-AS1 NAP1L6P FABP9 LINC00273 SCFV
NCF1 SPAG11A LGALS7B GGTLC5P SNHG20 SNORA2C SNORA80E SNORA50A SNORA55 SNORA50C SNORD78 SNORD117 SNORD116@ MIR421 MIR449B MIR556 MIR564 MIR573 MIR582 MIR588 MIR589 MIR590 MIR608 MIR612 MIR613
MIR616 MIR648 MIR92B MIR652 MIR663A SNHG4 MUC5B LINC00460 GGTLC3 GGT2P KRT8P3 SPANXB1 SFTPA2 GAGE12C GAGE12B GAGE12E GGTLC4P RGPD2 TBC1D3 MIR671 MIR454 MIR802 MIR765 GAGE12F MIR675
AA2 MIR541 MIR216B MIR940 MIR887 MIR939 TMPO-AS1 VPS9D1-AS1 SOD2-OT1 GAGE12D KLLN TRAP AD11 AD12 CASC11 LOC100288966 H3C9P ZNF783 MIR1284 MIR1182 MIR1246 MIR1247 MIR1296 MIR1256 MIR1231
MIR1299 MIR1307 MIR1207 MIR1825 MIR1297 MIR1291 MIR1260A MIR1180 MIR1908 MIR1303 MIR548J H3P41 MIR4319 MIR3162 MIR4288 MIR4295 MIR4286 MIR3184 MIR3619 MIR3648-1 LUCAT1 LINC00963 HOTAIRM1 TSPOAP1-AS1 TTN-AS1
C8orf17 VIM-AS1 IDH1-AS1 KLRC4-KLRK1 RNASEK-C17orf49 MIR4496 MIR4638 MIR4735 MIR4723 ERVK-15 MIR4656 PSC MSH4 MIR5193 RBMS3-AS3 FALEC NLGN4Y-AS1 APOBEC3A_B ARLNC1 FOXP4-AS1 TBC1D3G TBC1D3D PANDAR IFNL4 ELFN1-AS1
NCK1-DT AK6 PCAT5 GHET1 TBC1D3E TBC1D3I CDR1-AS RNU6-2 FOXC2-AS1 ERICD LOC105373985 CERNA3 XLOC_008559 XLOC_007697 XLOC_009911 PSLNR MDC1-AS1 BUB1B-PAK6 PYDC5 CNE-2 LINP1 LOC110366354 STIN2-VNTR DERPC H3P7
H3P9 H3P30 H3P40 LNC-LBCS

UMLS: C0376358
